Organism: Homo sapiens
Source: DisGeNET, all sources
Class: Neoplastic Process

Score below 0.1, mostly text-mined (14):
CEACAM5, CTNNB1, IFNG, KIF22, CCL5, CCL7, SLC5A5, CLEC4M, CD274, OBP2A, PRRX2, B3GALT5-AS1, CLEC4G, MIR203A

Disease: colon cancer liver metastasis
UMLS: C0742558
